# Acute angle-closure glaucoma

Organism: Homo sapiens
Source: DisGeNET, all sources
Class: Disease or Syndrome

Score below 0.1, mostly text-mined (14):
- CHM (CHM Rab escort protein)
- HSPB1 (heat shock protein family B (small) member 1)
- CXCL10 (C-X-C motif chemokine ligand 10)
- RHO (rhodopsin)
- CCL2 (C-C motif chemokine ligand 2)
- SFRP1 (secreted frizzled related protein 1)
- TGFB2 (transforming growth factor beta 2)
- TNF (tumor necrosis factor)
- CALCRL (calcitonin receptor like receptor)
- ACKR5 (atypical chemokine receptor 5)
- TTLL12 (tubulin tyrosine ligase like 12)
- MFRP (membrane frizzled-related protein)
- DCLK3 (doublecortin like kinase 3)
- C1QTNF5 (C1q and TNF related 5)

UMLS: C0154946
